# NDEL1

Organism: Homo sapiens
Source: miEAA, NPInter precursor

microRNAs (5):
hsa-mir-6838, hsa-mir-107, hsa-mir-206, hsa-mir-30c-1, hsa-mir-122
